# maleylacetoacetate isomerase activity

Organism: Macaca mulatta
Source: Gene Ontology annotations
Aspect: molecular function
Evidence codes: IBA biological aspect of ancestor; IEA electronic annotation

Catalysis of the reaction: 4-maleylacetoacetate = 4-fumarylacetoacetate.

Genes annotated directly (1):
- GSTZ1 (glutathione S-transferase zeta 1): enables, IEA; IBA

Identifier: GO:0016034
Parent terms: is a cis-trans isomerase activity
